Gene set: sphingomyelin metabolic process (GO:0006684)
Species: Caenorhabditis elegans
Database: WormEnrichr library Coexpression Predicted GO Biological Process 2018
Set type: genes predicted for the term from their co-expression with genes already linked to it

Genes (90):
atgl-1, acl-12, Y51B9A.9, Y51A2D.13, rhi-1, cyp-33C7, swt-1, srh-177, cyp-34A5, sli-1, spt-4, clec-71, glc-1, faah-1, npr-28, tbc-10, smf-3, ari-1.2, cyp-34A9, cyp-37B1, npr-4, twk-7, camt-1, pcn-1, clec-172,
nuc-1, gbh-2, epg-4, nhr-28, cyp-34A10, Y65B4BR.1, ppfr-2, F43C11.7, ets-7, Y39A1A.17, fat-1, cup-14, F56F11.4, ftn-1, rad-23, egrh-1, Y73B6BL.37, scrm-1, uda-1, nas-5, epg-6, ugt-23, rme-4, Y47G6A.5, D2030.2,
C38C3.4, C01B4.6, taf-11.1, glr-4, ubc-1, gstk-2, asp-14, add-2, F13H8.11, dcar-1, clec-82, math-38, asp-12, C18B12.4, ddx-17, pdk-1, ubc-8, spp-1, siah-1, snrp-40.1, Y4C6B.2, sma-10, cpna-4, hse-5, Y75B8A.31,
npr-5, row-1, Y43C5A.3, F26A3.4, cnc-1, prps-1, lgc-40, flh-1, crn-6, lgc-19, ept-1, sdz-27, odr-10, clec-52, upb-1
